# cis-regulatory region sequence-specific DNA binding

Organism: Schizosaccharomyces pombe
Source: Gene Ontology annotations
Aspect: molecular function
Evidence codes: IBA biological aspect of ancestor; IDA direct assay; IEA electronic annotation

Binding to a specific upstream regulatory DNA sequence (transcription factor recognition sequence or binding site, located in cis relative to the transcription start site (i.e., on the same strand of DNA) of a gene transcribed by some RNA polymerase. Cis-regulatory sites are often referred to as a sequence motifs, enhancers, or silencers.

Genes annotated directly (5):
- mbx2 (MADS-box transcription factor): enables, IEA
- hsr1 (DNA-binding transcription factor Hsr1): enables, IBA
- map1 (DNA-binding transcription factor, MADS-box Map1): enables, IEA
- mbx1 (DNA-binding transcription factor, MADS-box Mbx1): enables, IEA
- gaf1 (DNA-binding transcription factor, nutrient sensing, zf-GATA-type Gaf1): enables, IDA PMID:22900017

Further genes annotated to more specific terms (94):
phx1 SPOM_SPAC1327.01C rst2 adn2 ste11 SPOM_SPAC11D3.17 reb1 mei4 hsf1 SPOM_SPBC16G5.17 mat1-Mc res1 SPOM_SPCC965.10 cbf11 ntu2 prr1 prt1 yox1 SPOM_SPAC25B8.11 php2 SPOM_SPAC3C7.04 nrm1 zip1 esc1 bdp1
fhl1 res2 cdc10 pap1 scr1 SPOM_SPCC320.03 sfc6 toe3 moc3 prz1 ntu1 atf31 SPOM_SPBC56F2.05C atf21 sfc1 cha4 deb1 sfp1 ams2 toe1 sre1 php5 mat3-Mc brf1 cuf1
atf1 whi5 fil1 gsf1 ace2 thi1 loz1 SPOM_SPAC3F10.12C SPOM_SPBC1773.16C rsv1 fep1 sep1 cbf12 SPOM_SPAC1F7.11C klf1 SPOM_SPCC777.02 cuf2 SPOM_SPAC11D3.11C fkh2 grt1 pcr1 SPOM_SPCC417.09C thi5 ssn6 SPOM_SPAC2H10.01
SPOM_SPBC1348.12 toe2 SPOM_SPAC3H8.08C sfc7 mca1 teb1 SPOM_SPBC530.11C rep1 tbp1 SPOM_SPBC1773.12 zas1 toe4 pho7 rsv2 sak1 SPOM_SPCC757.04 php3 sre2 adn3

Identifier: GO:0000987
Parent terms: is a transcription cis-regulatory region binding
Child terms with annotated genes: RNA polymerase II cis-regulatory region sequence-specific DNA binding (93); RNA polymerase III cis-regulatory region sequence-specific DNA binding (6)
